Organism: Mus musculus
Source: Enrichr library MGI Mammalian Phenotype Level 4 2024
Set type: genes associated with a phenotype
Resource: http://www.informatics.jax.org/

Genes (38):
Alox5 Capg Cd47 Csf3r Cxcr2 Dock2 Ffar2 Flot1 Fpr1 Git2 Gsn Il18 Il1r1 Mpp1 Lsp1 Ltb4r1 Mcoln2 Mdk Myo1f Nckap1l Npr1 Pde4b Pde4d Pik3cg Pik3r5
Pla2g10 Prex1 Rac2 Rasgrp4 Selenok Selplg SERPINB1 Slc37a4 Smad3 Stat6 Tlr4 Tpsab1 Wdr1

Set: Impaired Neutrophil Chemotaxis MP:0008720
